Organism: Schizosaccharomyces pombe
Source: Gene Ontology annotations
Aspect: cellular component
Evidence codes: IBA biological aspect of ancestor; IDA direct assay; IEA electronic annotation; IPI physical interaction; ISO sequence orthology

Genes annotated directly (17):
- act1 (actin): part of, IDA PMID:19040720; IPI with iec1 PMID:19933844
- alp5 (chromatin-remodeling complex subunit Arp4): part of, IDA PMID:19040720; IPI with ino80 PMID:19933844; IEA
- arp42 (SWI/SNF and RSC complex subunit Arp42): part of, ISO
- arp5: part of, IDA PMID:19040720; IPI with ino80 PMID:19933844; IBA; IEA
- arp8: part of, IDA PMID:19040720; IPI with ino80 PMID:19933844; IBA
- hap2: part of, IPI with ino80 PMID:19933844
- iec1: part of, IDA PMID:19040720; IPI with ino80 PMID:19933844
- iec3: part of, IDA PMID:19040720; IPI with ino80 PMID:19933844; IPI with iec1 PMID:33378674; IPI with hap2 PMID:33378674; 1 more
- iec5: part of, IDA PMID:19040720; IPI with nht1 PMID:33378674; IPI with iec3 PMID:33378674
- ies2: part of, IPI with ino80 PMID:19933844; IEA; IBA
- ies4: part of, IDA PMID:19040720; IPI with ino80 PMID:19933844; IEA; IBA
- ies6: part of, IDA PMID:19040720; IPI with ino80 PMID:19933844; IEA; IBA
- ino80: part of, IDA PMID:19040720; IPI with iec1 PMID:19933844; IEA; IBA
- nht1: part of, IPI with ino80 PMID:19933844; IPI with iec1 PMID:33378674; IPI with hap2 PMID:33378674
- rvb1 (chaperone, AAA family ATPase Rvb1): part of, IDA PMID:19040720; IPI with ino80 PMID:19933844; IBA; IEA
- rvb2 (chaperone, AAA family ATPase Rvb2): part of, IPI with iec1 PMID:19933844; IBA; IEA
- tfg3: part of, IPI with ino80 PMID:19933844; IBA

GO term: Ino80 complex
A multisubunit protein complex that contains the Ino80p ATPase; exhibits chromatin remodeling activity.
Identifier: GO:0031011
Synonyms: INO80 chromatin remodeling complex
Parent terms: is a INO80-type complex; part of nuclear chromosome
